Organism: Bos taurus
Source: Gene Ontology annotations
Aspect: molecular function
Evidence codes: IBA biological aspect of ancestor; IDA direct assay; IEA electronic annotation; IMP mutant phenotype

Genes annotated directly (5):
- GH1: enables, IMP PMID:10434933; IMP (occurs in testis; occurs in liver) PMID:1591351; IDA PMID:6303755; IMP PMID:9475405; 2 more
- JAK1 (Janus kinase 1): enables, IEA
- JAK2 (Janus kinase 2): enables, IEA
- JAK3 (Janus kinase 3): enables, IBA; IEA
- TYK2 (tyrosine kinase 2): enables, IBA; IEA

GO term: growth hormone receptor binding
Binding to a growth hormone receptor.
Identifier: GO:0005131
Parent terms: is a cytokine receptor binding; is a hormone receptor binding
